Organism: Homo sapiens
Source: Enrichr library Virus-Host PPI P-HIPSTer 2020
Set type: human proteins that interact, or are predicted to interact, with a virus or viral protein
Resource: http://phipster.org/

Genes (24):
- GRB2 (growth factor receptor bound protein 2)
- TK1 (thymidine kinase 1)
- YWHAZ (tyrosine 3-monooxygenase/tryptophan 5-monooxygenase activation protein zeta)
- PSMC6 (proteasome 26S subunit, ATPase 6)
- SFN (stratifin)
- YWHAB (tyrosine 3-monooxygenase/tryptophan 5-monooxygenase activation protein beta)
- YWHAQ (tyrosine 3-monooxygenase/tryptophan 5-monooxygenase activation protein theta)
- VCP (valosin containing protein)
- PKM (pyruvate kinase M1/2)
- TERF1 (telomeric repeat binding factor 1)
- TERF2 (telomeric repeat binding factor 2)
- UBC (ubiquitin C)
- TAP2 (transporter 2, ATP binding cassette subfamily B member)
- YWHAG (tyrosine 3-monooxygenase/tryptophan 5-monooxygenase activation protein gamma)
- ARHGEF4 (Rho guanine nucleotide exchange factor 4)
- ATM (ATM serine/threonine kinase)
- FN1 (fibronectin 1)
- YWHAE (tyrosine 3-monooxygenase/tryptophan 5-monooxygenase activation protein epsilon)
- BRCA1 (BRCA1 DNA repair associated)
- STAT3 (signal transducer and activator of transcription 3)
- STAT1 (signal transducer and activator of transcription 1)
- YWHAH (tyrosine 3-monooxygenase/tryptophan 5-monooxygenase activation protein eta)
- SRC (SRC proto-oncogene, non-receptor tyrosine kinase)
- RAD23B (RAD23 nucleotide excision repair protein B)

Gene set: Enterovirus H ATPase
